# KCNA4

Organism: Homo sapiens
Source: Harmonizome dataset Pathway Commons Protein-Protein Interactions
Set type: interacting protein
Association: protein-protein associations from low-throughput or high-throughput protein-protein interaction data
Measurement: association by data aggregation

potassium channel, voltage gated shaker related subfamily A, member 4. Potassium channels represent the most complex class of voltage-gated ion channels from both functional and structural standpoints. Their diverse functions include regulating neurotransmitter release, heart rate, insulin secretion, neuronal excitability, epithelial electrolyte transport, smooth muscle contraction, and cell volume. Four sequence-related potassium channel genes - shaker, shaw, shab, and shal - have been identified in Drosophila, and each has been shown to have human homolog(s). This gene encodes a member of the potassium channel, voltage-gated, shaker-related subfamily. This member contains six membrane-spanning domains with a shaker-type repeat in the fourth segment. It belongs to the A-type potassium current class, the members of which may be important in the regulation of the fast repolarizing phase of action potentials in heart and thus may influence the duration of cardiac action potential.[provided by RefSeq, Mar 2011] (NCBI Entrez Gene Database, 3739)

Genes (25):
- ACTN2 (actinin alpha 2)
- CASK (calcium/calmodulin dependent serine protein kinase)
- COXFA4L2 (cytochrome c oxidase hypoxia associated subunit FA4L2)
- DLG1 (discs large MAGUK scaffold protein 1)
- DLG2 (discs large MAGUK scaffold protein 2)
- DLG3 (discs large MAGUK scaffold protein 3)
- DLG4 (discs large MAGUK scaffold protein 4)
- DLGAP1 (DLG associated protein 1)
- ERBIN (erbb2 interacting protein)
- FYN (FYN proto-oncogene, Src family tyrosine kinase)
- KCNA1 (potassium voltage-gated channel subfamily A member 1)
- KCNA2 (potassium voltage-gated channel subfamily A member 2)
- KCNA3 (potassium voltage-gated channel subfamily A member 3)
- KCNA5 (potassium voltage-gated channel subfamily A member 5)
- KCNAB2 (potassium voltage-gated channel subfamily A regulatory beta subunit 2)
- KCNRG (potassium channel regulator)
- LNX1 (ligand of numb-protein X 1)
- NEU1 (neuraminidase 1)
- PATJ (PATJ crumbs cell polarity complex component)
- PRKACA (protein kinase cAMP-activated catalytic subunit alpha)
- SAT1 (spermidine/spermine N1-acetyltransferase 1)
- SIRT1 (sirtuin 1)
- SNTA1 (syntrophin alpha 1)
- SNTG1 (syntrophin gamma 1)
- SRC (SRC proto-oncogene, non-receptor tyrosine kinase)

Link: http://www.ncbi.nlm.nih.gov/gene/3739
